Organism: Drosophila melanogaster
Source: FlyEnrichr library GO Biological Process GeneRIF Predicted zscore
Set type: genes predicted for the term from their co-expression with genes already linked to it

Genes (49):
- Mkk4 (MAP kinase kinase 4)
- S6k (Ribosomal protein S6 kinase)
- aop (anterior open)
- larp (La related protein)
- Wnt5 (Wnt oncogene analog 5)
- unc-5 (unc-5)
- sd (scalloped)
- fra (frazzled)
- pigs (pickled eggs)
- chic (chickadee)
- Tollo (tollo)
- Kdm2 (Lysine demethylase 2)
- Vang (Van Gogh)
- E2f1 (E2F transcription factor 1)
- Ge-1 (Ge-1)
- Tis11 (Tis11 zinc finger protein)
- tefu (telomere fusion)
- Rac2 (Rac2)
- chinmo (Chronologically inappropriate morphogenesis)
- tara (taranis)
- Traf4 (TNF-receptor-associated factor 4)
- Src42A (Src oncogene at 42A)
- spen (split ends)
- kuz (kuzbanian)
- Hipk (Homeodomain interacting protein kinase)
- Mkp3 (Mitogen-activated protein kinase phosphatase 3)
- Dark (Death-associated APAF1-related killer)
- Trf2 (TATA box binding protein-related factor 2)
- sqd (squid)
- RasGAP1 (Ras GTPase activating protein 1)
- shn (schnurri)
- DCP2 (Decapping protein 2)
- drk (downstream of receptor kinase)
- robo1 (roundabout 1)
- Dscam1 (Down syndrome cell adhesion molecule 1)
- frtz (fritz)
- InR (Insulin-like receptor)
- Akt (Akt kinase)
- mys (myospheroid)
- Dg (Dystroglycan)
- kug (kugelei)
- tsh (teashirt)
- babo (baboon)
- Spc105R (Spc105-related)
- Pat1 (Protein interacting with APP tail-1)
- fru (fruitless)
- Map205 (Microtubule-associated protein 205)
- kibra (kibra)
- Pak3 (Pak3)

Set: glial cell proliferation (GO:0014009)
